Organism: Caenorhabditis elegans
Source: WormEnrichr library GO Biological Process AutoRIF Predicted zscore
Set type: genes predicted for the term from their co-expression with genes already linked to it

Genes (200):
nlr-1, coh-1, mig-10, dpy-21, cdh-1, set-19, unc-16, chd-7, B0198.3, nhr-4, F07C6.4, sma-9, sup-26, arrd-4, unc-44, wdfy-3, gpb-1, ddr-2, acy-1, egl-30, unc-14, T28D6.4, cnt-2, zfh-2, F53C3.5,
unc-1, pitp-1, sax-7, hst-3.2, cest-19, gbb-1, vab-1, myrf-2, vab-3, ttyh-1, fmi-1, fmil-1, dsh-1, C14A11.2, olrn-1, F46H5.4, egl-27, H10E21.5, lin-14, daf-1, let-526, twk-2, cpna-5, nhl-3, C35E7.4,
syd-9, ttx-1, mab-20, unc-33, F07A5.4, hmr-1, ckr-2, Y97E10AR.1, nhr-1, unc-36, rgs-6, tba-5, max-1, apa-2, rbf-1, zfp-1, ptp-3, unc-70, ncx-3, jip-1, unc-103, gogo-1, aat-3, daf-5, mig-39,
rgs-1, unc-26, plx-2, syd-1, anoh-2, magi-1, shn-1, slo-1, Y43F8C.3, pac-1, alr-1, agr-1, ceh-6, zoo-1, dyn-1, dip-2, mapk-15, grk-1, R04E5.8, vab-15, aex-3, ten-1, toca-1, F28E10.1, daf-19,
mig-38, Y54G2A.26, lrch-1, dgk-3, syg-2, F33G12.6, mbk-2, cam-1, F47G4.4, frm-3, Y50D7A.8, unc-18, M03C11.1, rpi-2, ddr-1, syg-1, F10E7.9, K10C3.4, unc-53, cbp-1, W06H8.6, hda-4, mfsd-6, nrx-1, che-3,
toe-4, sdn-1, pqn-41, K05F1.6, K09F5.6, sad-1, kpc-1, daf-4, rpm-1, daf-3, ncam-1, M02E1.1, T04C9.1, ldb-1, snx-27, ZK287.1, Y64G10A.7, sup-37, C05E11.3, W03G11.4, qui-1, jnk-1, egl-2, nsy-1, jmjd-3.1,
lst-6, F26F12.3, mpz-1, lad-2, set-16, Y73F8A.5, F54E4.3, zag-1, sipa-1, syd-2, dep-1, ctbp-1, unc-41, dlg-1, unc-2, Y39G10AR.11, unc-10, ptp-1, bam-2, F57A8.1, rig-1, rig-3, cls-3, unc-73, scd-1,
C29H12.6, spc-1, tol-1, F25F8.1, jac-1, trk-1, lin-59, unc-79, madd-2, efn-4, Y67D8C.9, unc-7, cutl-26, sax-3, miz-1, dgk-1, plx-1, bug-1, cfi-1, exc-7, lin-17, che-12, cdh-9, gpa-7, F54C8.6

Gene set: regulation of cellular localization (GO:0060341)
